Organism: Canis lupus familiaris
Source: Gene Ontology annotations
Aspect: biological process
Evidence codes: IEA electronic annotation

Genes annotated directly (1):
- INHBA (inhibin subunit beta A): involved in, IEA

Further genes annotated to more specific terms (5):
ASCL1, SHANK3, FAIM2, FOXP2, CEND1

GO term: GABAergic neuron differentiation
The process in which a neuroblast acquires the specialized structural and functional features of a GABAergic neuron.
Identifier: GO:0097154
Parent terms: is a neuron differentiation
Child terms with annotated genes: cerebellar Purkinje cell differentiation (3); striatal medium spiny neuron differentiation (2); cerebral cortex GABAergic interneuron differentiation (1)
